Organism: Drosophila melanogaster
Source: FlyEnrichr library GO Biological Process GeneRIF Predicted zscore
Set type: genes predicted for the term from their co-expression with genes already linked to it

Genes (39):
ihog Dredd Ser rod kkv tara Src42A ft fj mys Vang gbb ec Wnt5 mTor Kdm2 Brf spi Nrx-IV Fas3 mib1 Ge-1 tefu tsh kug
bowl mth nesd Lam kto ptc sd su(f) SMC1 mthl5 Dark Tollo Hem aop

Set: N-acetylglucosamine biosynthetic process (GO:0006045)
